Phenotype: abnormal nuclear pore localization during mitosis
Species: Schizosaccharomyces pombe
Database: PomBase single-locus phenotype annotations
Description: A localization phenotype observed in the vegetative growth phase of the life cycle in which nuclear pore localization is abnormal, resulting in an abnormal spatial arrangement of nuclear pores within the nuclear envelope, during mitosis.
Identifier: FYPO:0003783
Synonyms: abnormal NPC localization during mitosis; abnormal nuclear pore complex localization during mitosis; abnormal nuclear pore distribution during mitosis; abnormal nuclear pore localisation during mitosis; abnormal nuclear pore localization during mitosis during vegetative growth; abnormal nuclear pore localization during mitotic nuclear division
Parent terms: is a localization phenotype during vegetative growth; is a abnormal nuclear pore localization
Child terms with annotated genes: abolished nuclear pore localization to mitotic nuclear bridge (1); abnormal nuclear pore localization to mitotic nuclear bridge midzone membrane (2)

Genes whose perturbation gives this phenotype (6):
- imp1 (importin alpha family nuclear import signal receptor adaptor Imp1): imp1delta (deletion, microscopy) PMID:32848252
- les1 (nuclear bridge Ish domain protein Les1): les1(1-291) (partial_amino_acid_deletion, Knockdown, microscopy) PMID:32848252
- nem1 (Nem1-Spo7 phosphatase complex catalytic subunit Nem1): nem1delta (deletion, microscopy) PMID:32848252
- nup132 (nucleoporin, WD repeat Nup132): nup132delta (deletion, microscopy) PMID:25963819
- rtn1 (reticulon Rtn1): rtn1delta (deletion, microscopy) PMID:25103238
- tts1 (tetra-spanning protein 1): tts1delta (deletion, microscopy) PMID:25103238; tts1-2RI (amino_acid_mutation, Not assayed or wild type, microscopy) PMID:25103238; tts1-2FD (amino_acid_mutation, Not assayed or wild type, microscopy) PMID:25103238

Further genes annotated to more specific terms (1):
ase1
